# Intrahepatic Cholangiocarcinoma

Organism: Homo sapiens
Source: Harmonizome dataset DisGeNET Gene-Disease Associations
Set type: disease
Association: gene-disease associations curated from genetic association studies
Measurement: genetic association by data aggregation from genome-wide association and other genetic association studies

Genes (422):
FOXA2, ACTB, SMAD4, L1CAM, HIF1A, NCAM1, ADAM17, EBAG9, ARG1, PBRM1, UBE2M, KRT7, PTPN14, PRRT2, WT1, RNF19A, PDCD1, ROS1, SMUG1, SPARC, LOXL2, EPHA2, ZGLP1, NHERF2, MAP1LC3B,
AKT3, H6PD, P2RX7, SPP1, IL10, CKAP4, CYP17A1, RBM45, COMMD3-BMI1, EGFR, FOXM1, PRKACA, MPC1, KCNN3, PEG3, CXCL9, MSH2, CHD1L, MAPK14, PTHLH, SHMT2, HOMER1, FHIT, ANO1, KAT6A,
CBLB, FCGBP, CLDN18, RMDN1, STYK1, NUAK1, PLG, AZU1, HLA-B, SNAI2, MEST, ETFA, AZIN2, CXCL12, DPYD, LRPPRC, MACC1, TUG1, HSP90AA1, RAB1A, CCHCR1, CISH, KIR2DL2, CDK4, SSX4,
CEACAM3, WDR20, SETD2, PIK3CA, ADGRE2, PDLIM7, CCND1, MAPK3, EPHB2, LATS2, PDXP, MDM2, BGN, S100A11, S100A4, S100A6, ABCC3, KIR2DL3, CD274, ZEB2, MAPK8, CDX2, BMI1, TET1, BHLHE40,
PDZK1IP1, SRC, RCOR3, PIK3CG, MUC5AC, SEMA6A, TYMS, PRKACB, HRAS, FABP5, MMP2, PPARA, TNF, SPRY2, CDH1, GPC3, MUC6, NOS2, IL33, GLS, FOXP3, TP53, PROM1, EEF1A2, GABPA,
FSCN1, FGFR2, ARAF, NOTCH1, SMAD2, FGFR1, IRS2, EYA4, FBXW7, VASH1, BECN1, PTP4A1, AFP, MMP9, REG4, RASSF1, CD276, MUC1, OGG1, TFDP1, PRSS1, APC, PFKP, ABCC1, WNT3A,
ATF2, PIK3CB, GNAS, KRAS, REG1A, GCG, SOX9, IL6ST, ARID1A, COXFA4L3, CEACAM5, MUC13, FLT4, HGF, VIM, COL3A1, CD55, CYBA, STIL, PAX1, SFRP1, MUC5B, DECR1, GADL1, ESR2,
NR1I2, GPT, HSF1, CPS1, TFPI2, MAPK12, KRT20, GEMIN2, GLP1R, PRDM5, CALR, SLC29A1, ITGB3, RAD51, CLDN4, IL1RN, ANXA1, SLC52A1, ARSA, PMEL, NRDC, TIMP1, NF2, RUNX3, PPHLN1,
AHSA1, HDAC1, ROBO2, MFAP5, MUC2, TGFBI, BCL2L11, MEGF8, HSPG2, BAP1, STK11, TPM1, HLA-C, FGF19, FAP, NRAS, HGD, CDH2, PECAM1, NEUROG1, HDAC8, MUC4, RMDN2, F2RL1, SHBG,
BRCA1, RPL41, PCYT1A, POSTN, FTO, GAB1, NUMB, ESRRB, ZHX2, SCAF11, PTGS2, RBP5, MECOM, SLBP, DLEC1, RPS4X, RBP1, ADRM1, MMRN1, THY1, IDH1, LCN2, ERCC2, PPM1D, IGF1,
USP14, BCL2, DNMT1, CDKN1A, TEP1, MAPK1, WWOX, HHLA2, MOB4, VTCN1, S100A1, NOTCH2, STAT3, ADGRE5, RMDN3, IL4, PIK3CD, HDAC9, CD44, EHMT1, IGF2, SLC12A9, TGFB2, RNF43, CDK6,
GLUL, TGFBR3, CA10, NEK8, IDH2, KLHL2, MOB1A, DNER, SGMS1, BRCA2, SATB1, KEAP1, ITGA3, PCSK7, LIAT1, CEACAM7, HEBP1, TFF1, CXCL8, CCR2, PSMD10, HSPA9, NFE2L2, CRP, TAFAZZIN,
FGFR4, CRYL1, ABCB1, GRAP2, CUL4A, ALB, MGMT, KRT19, CD68, GLUD1, CRK, VTA1, UHRF2, HSPA4, SLC7A5, RNF2, ME1, GRB2, PKM, SYBU, HOXB7, PTEN, VEGFA, HLA-DRB1, MLH1,
CTAG1B, ROBO1, UGT2B11, IL1B, CXCR4, MSLN, CCK, DNAAF9, NBN, SLC5A5, H2AZ1, PTK7, DMBT1, MYC, TLR2, VDR, NR4A3, LRRFIP1, NLRP2, SDC1, HLA-DQB1, WWTR1, TAP2, MAPK6, TRAF4,
PPFIBP2, VEGFC, NSD2, CAT, CXCL5, DAPK1, UGDH, POLDIP2, CAPNS1, PPA1, EZH2, NES, STAM2, POU5F1, HDLBP, FBLN1, LDHA, IL6, RAF1, CCR7, YAP1, BRAF, RAD51AP1, PTPN3, KMT2C,
CCL2, FBN2, MAP2K7, GINS2, HMGB1, MAGI1, GNE, S100A7, EPCAM, CTAG1A, ASPH, RUNX1, ERBB2, SNAI1, TBX3, SDC2, AIMP2, ERBB4, BAX, SIRT3, MTHFR, GSTP1, ABCC4, TGFB1, ALDH1A1,
CDKN2A, TRIM44, AKT1, LRRK2, UBE2F, S100B, CYP7A1, SLIT2, ID3, CTNNB1, KDR, SOX4, SSX4B, PSG2, ZC3H12A, AGR3, SPINK1, UHRF1, CEACAM6, IL12RB2, ANXA10, IMP3

Link: https://www.disgenet.org/browser/0/1/0/C0345905
